Skin-stromal Cell
Homo sapiens, Enrichr library Tabula Sapiens

Set type: marker genes of a cell type
Resource: https://tabula-sapiens-portal.ds.czbiohub.org/

Genes (100):
RPS21 RPL41 APOD DCN RPS5 RPS8 RPL11 IL6 RPS13 RPS15 TNFAIP6 RPS28 RPL39 CXCL8 RPL9 RPL18 RPS2 MT-ND2 RPL35A AKR1C1 MT-ND1 MT-CO2 RPL37A COL6A2 VIM
RPL6 G0S2 TPT1 RPLP1 RPL18A MMP1 FTL RPS3A RPS29 RPL7A SERPINE2 RPS27A RPS16 RPS7 MT1X RPS6 RPL34 RPS27 RPL26 RACK1 MT-CO3 C11orf96 RPL14 TIMP1 MT-ATP6
CXCL3 CCL20 RPL19 RPL3 NFKBIA HSP90AB1 MT-ND3 RPS18 CXCL2 RPL30 RPL5 FTH1 RPS19 RPL35 MMP3 RPL36 SOD2 RPL15 ANXA5 RPL32 MT-ND4 RPS23 RPS24 MT2A RPL21
RPS15A TMSB10 RPL12 MT-CO1 RPL8 RPL29 RPL28 RPL23A MT-CYB S100A6 PTMA CXCL1 CEBPB RPS10 RPLP2 RPS14 RPL37 EEF1A1 FAU MT1A RPS25 B2M IER3 GAPDH RPS3
